Transcription factor: Tbx3 (T-box 3)
Species: Mus musculus
Database: TransmiR v3, ChIP-seq

Level 1: binding at a predicted promoter (12):
mmu-mir-101c, mmu-mir-12193, mmu-mir-1933, mmu-mir-3099, mmu-mir-5103, mmu-mir-5113, mmu-mir-5620, mmu-mir-6236, mmu-mir-6948, mmu-mir-7060, mmu-mir-7212, mmu-mir-8099-1

Level 2: binding at a promoter supported by high-throughput data (9):
mmu-mir-151, mmu-mir-3084-1, mmu-mir-324, mmu-mir-664, mmu-mir-6972, mmu-mir-7041, mmu-mir-719, mmu-mir-7238, mmu-mir-744
